IL1DR(WBbt:0004737)
Caenorhabditis elegans, WormEnrichr library Anatomic Associations WormBase 2018

Set type: genes associated with an anatomical structure

Genes (14):
- aqp-5 (AQuaPorin or aquaglyceroporin related)
- aqp-6 (Aquaporin)
- eat-4 (Major facilitator superfamily (MFS) profile domain-containing protein;putative vesicular glutamate transporter eat-4)
- egl-4 (cGMP-dependent protein kinase;cGMP-dependent protein kinase egl-4)
- egl-43 (Zinc finger protein egl-43)
- inx-12 (Innexin-12)
- kpc-1 (Furin-like protease kpc-1)
- lgc-55 (Ligand-Gated ion Channel)
- mapk-15 (Mitogen-activated protein kinase 15)
- pnc-1 (nicotinamidase)
- ref-2 (Zinc finger transcription factor ref-2)
- srab-12 (Serpentine Receptor, class AB (class A-like))
- trpa-1 (Ion transport domain-containing protein;Transient receptor potential cation channel subfamily A member 1 homolog)
- unc-7 (Innexin;Innexin unc-7)
